Organism: Homo sapiens
Source: Probes & Drugs

Targets (5):
- ALDH1A1 (aldehyde dehydrogenase 1 family member A1): biochemical pActivity 4.85
- RORC (RAR related orphan receptor C): biochemical pActivity 4.65
- CYP3A4 (cytochrome P450 family 3 subfamily A member 4): biochemical pActivity 5.0
- TSHR (thyroid stimulating hormone receptor): biochemical pActivity 4.8
- TDP1 (tyrosyl-DNA phosphodiesterase 1): biochemical pActivity 4.4

Compound: butyl phenylmethyl ester
